GO term: negative regulation of membrane protein ectodomain proteolysis
Species: Gallus gallus
Database: Gene Ontology annotations
Description: Any process that stops, prevents, or reduces the frequency, rate or extent of membrane protein ectodomain proteolysis.
Identifier: GO:0051045
Synonyms: down regulation of membrane protein ectodomain proteolysis; down-regulation of membrane protein ectodomain proteolysis; downregulation of membrane protein ectodomain proteolysis
Parent terms: is a negative regulation of protein catabolic process; is a negative regulation of proteolysis; is a regulation of membrane protein ectodomain proteolysis
Regulates: negatively regulates membrane protein ectodomain proteolysis
Aspect: biological process
Evidence codes: IBA biological aspect of ancestor; IEA electronic annotation

Genes annotated directly (5):
- IL10 (interleukin 10): involved in, IEA
- PTPN3 (protein tyrosine phosphatase, non-receptor type 3): involved in, IEA
- TIMP2 (TIMP metallopeptidase inhibitor 2): involved in, IBA
- TIMP3 (TIMP metallopeptidase inhibitor 3): involved in, IBA; IEA
- TIMP4 (TIMP metallopeptidase inhibitor 4): involved in, IBA
